Organism: Bos taurus
Source: Gene Ontology annotations
Aspect: biological process
Evidence codes: IEA electronic annotation; ISS sequence or structural similarity

Genes annotated directly (5):
- CAPN1 (calpain 1): involved in, ISS
- NLRP1 (NLR family pyrin domain containing 1): involved in, IEA
- TMPRSS11C (transmembrane serine protease 11C): involved in, IEA
- TMPRSS6 (transmembrane serine protease 6): involved in, IEA
- CAPN3 (calpain 3): involved in, ISS

GO term: self proteolysis
The hydrolysis of proteins into smaller polypeptides and/or amino acids by cleavage of their own peptide bonds.
Identifier: GO:0097264
Synonyms: self-proteolysis
Parent terms: is a proteolysis
Child terms with annotated genes: calcium-dependent self proteolysis (1)
